IFNR
Homo sapiens, miEAA, miRTarBase mature

microRNAs (2):
- hsa-miR-27a-3p
- hsa-miR-24-3p
